Glycogen storage disease due to LAMP-2 deficiency ORPHA:34587
Homo sapiens, Enrichr library Orphanet Augmented 2021

Set type: genes associated with a disease
Resource: http://www.orphadata.org/

Genes (101):
SYPL1 ITFG1 ARFGAP3 FPGT ACSL1 ATP6AP2 CDC50A GNG10 TMBIM6 RAB18 PNPLA8 PSEN1 TOR1AIP1 WASHC4 ADAM10 REEP5 OSTM1 SELENOF SCARB2 CCPG1 UBL3 RAB1A SLC35A5 TRAM1 SPPL2A
UEVLD CPD VPS26A MTMR6 ARL6IP5 GINM1 TMED7 PSAP ZMPSTE24 CTSB LMBRD1 MOSPD2 STAM2 CREG1 ATP6V1B2 DNAJC3 ASAH1 ATP6V1A LAPTM4A TMEM9B JKAMP STX12 TBC1D23 ERP44 SCPEP1
C1GALT1C1 IL13RA1 RAB5A SLC31A2 SEL1L ATP6V0E1 SNX3 CTBS LAMP2 SH3GLB1 TM9SF2 RAB14 TMEM167B MFSD1 IFNGR1 TMEM59 HADHB SERINC3 SSR1 C5orf15 TMBIM4 LEPROT TMED5 ARL8B STXBP3
NEK7 RAB10 CD164 HEXB MAGT1 ANXA7 VAMP7 RNF13 SERINC1 HNRNPH2 ITM2B MTM1 SCP2 GNS SDCBP LPCAT2 TMED10 SELENOT PICALM ATP6V1E1 ATP6V1C1 ARFIP1 VAMP3 CAPZA2 RAB2A
IFNAR1
